Organism: Homo sapiens
Source: miEAA, GO Annotations indirect mature

microRNAs (380):
hsa-miR-34a-5p, hsa-miR-6876-5p, hsa-miR-195-5p, hsa-miR-378e, hsa-miR-1253, hsa-miR-519b-5p, hsa-miR-320b, hsa-miR-3152-5p, hsa-miR-6829-3p, hsa-miR-125a-3p, hsa-miR-660-3p, hsa-miR-4421, hsa-miR-500a-5p, hsa-miR-559, hsa-miR-3678-3p, hsa-miR-4275, hsa-miR-422a, hsa-miR-548av-5p, hsa-miR-4738-5p, hsa-miR-4638-3p, hsa-miR-192-5p, hsa-miR-363-3p, hsa-miR-192-3p, hsa-miR-4719, hsa-miR-548o-5p,
hsa-miR-548l, hsa-miR-548x-5p, hsa-miR-193b-5p, hsa-miR-138-2-3p, hsa-miR-32-5p, hsa-miR-548ay-5p, hsa-miR-149-3p, hsa-miR-183-5p, hsa-miR-5571-3p, hsa-miR-4733-5p, hsa-miR-4774-3p, hsa-miR-877-3p, hsa-miR-206, hsa-miR-4777-5p, hsa-miR-128-3p, hsa-miR-376a-5p, hsa-miR-370-5p, hsa-miR-142-5p, hsa-miR-581, hsa-miR-185-5p, hsa-miR-548h-5p, hsa-miR-548aw, hsa-miR-186-3p, hsa-miR-4654, hsa-miR-4744,
hsa-miR-340-5p, hsa-miR-378d, hsa-miR-885-3p, hsa-miR-3119, hsa-miR-382-3p, hsa-miR-6766-5p, hsa-miR-25-3p, hsa-miR-520a-5p, hsa-miR-451a, hsa-miR-29a-3p, hsa-miR-548c-3p, hsa-miR-518e-5p, hsa-miR-3191-5p, hsa-miR-199a-3p, hsa-miR-496, hsa-miR-550a-3-5p, hsa-miR-361-5p, hsa-miR-525-5p, hsa-miR-3649, hsa-miR-193a-3p, hsa-miR-5589-5p, hsa-miR-4302, hsa-miR-5006-5p, hsa-miR-1225-3p, hsa-miR-1224-3p,
hsa-miR-7151-3p, hsa-miR-548bb-5p, hsa-miR-523-5p, hsa-miR-4713-3p, hsa-miR-122b-3p, hsa-miR-448, hsa-miR-367-3p, hsa-miR-182-5p, hsa-miR-103a-3p, hsa-miR-29c-3p, hsa-miR-877-5p, hsa-miR-3646, hsa-miR-4761-5p, hsa-miR-302c-3p, hsa-miR-4641, hsa-miR-148a-3p, hsa-miR-708-5p, hsa-miR-362-5p, hsa-miR-497-5p, hsa-miR-548ak, hsa-miR-6763-5p, hsa-miR-769-3p, hsa-miR-302d-3p, hsa-miR-330-5p, hsa-miR-3692-5p,
hsa-miR-302a-3p, hsa-miR-196b-3p, hsa-miR-4433a-5p, hsa-miR-6864-3p, hsa-miR-4476, hsa-miR-6503-3p, hsa-miR-125a-5p, hsa-miR-518f-5p, hsa-miR-520f-5p, hsa-miR-302b-3p, hsa-miR-4753-3p, hsa-miR-492, hsa-miR-548w, hsa-miR-4779, hsa-miR-1273h-3p, hsa-miR-335-5p, hsa-miR-648, hsa-miR-6809-3p, hsa-miR-518c-5p, hsa-miR-4771, hsa-miR-124-3p, hsa-miR-6735-5p, hsa-miR-548ae-5p, hsa-miR-889-3p, hsa-miR-548a-5p,
hsa-miR-7856-5p, hsa-miR-450b-3p, hsa-miR-138-5p, hsa-miR-4632-5p, hsa-miR-320c, hsa-miR-548i, hsa-miR-4720-3p, hsa-miR-939-5p, hsa-miR-365b-3p, hsa-miR-3667-3p, hsa-miR-6855-5p, hsa-miR-378b, hsa-miR-550b-2-5p, hsa-miR-24-3p, hsa-miR-4803, hsa-miR-550a-5p, hsa-miR-154-5p, hsa-miR-548ar-5p, hsa-miR-6825-5p, hsa-miR-200c-3p, hsa-miR-3616-3p, hsa-miR-1226-5p, hsa-miR-129-1-3p, hsa-miR-760, hsa-miR-1252-5p,
hsa-miR-522-5p, hsa-miR-548b-5p, hsa-miR-26b-5p, hsa-miR-548aj-5p, hsa-miR-320d, hsa-miR-625-3p, hsa-miR-518d-5p, hsa-miR-7155-5p, hsa-miR-548aq-5p, hsa-miR-5587-3p, hsa-miR-7154-5p, hsa-miR-599, hsa-miR-5706, hsa-miR-548ad-5p, hsa-miR-1250-3p, hsa-miR-6856-5p, hsa-miR-4757-3p, hsa-miR-3658, hsa-miR-495-3p, hsa-miR-4326, hsa-miR-548c-5p, hsa-miR-374b-5p, hsa-miR-548y, hsa-miR-6720-5p, hsa-miR-26a-5p,
hsa-miR-7-5p, hsa-miR-8076, hsa-miR-548am-5p, hsa-miR-181a-5p, hsa-miR-6079, hsa-miR-3942-3p, hsa-miR-3672, hsa-miR-27a-5p, hsa-miR-5590-3p, hsa-miR-4668-3p, hsa-miR-1468-3p, hsa-miR-374a-3p, hsa-miR-664b-3p, hsa-miR-137-3p, hsa-miR-4732-5p, hsa-miR-873-3p, hsa-miR-302c-5p, hsa-miR-16-5p, hsa-miR-141-3p, hsa-miR-1290, hsa-miR-145-5p, hsa-miR-126-3p, hsa-miR-184, hsa-miR-624-5p, hsa-miR-3150a-3p,
hsa-miR-129-5p, hsa-miR-155-5p, hsa-miR-26b-3p, hsa-let-7i-5p, hsa-miR-484, hsa-miR-548j-5p, hsa-miR-149-5p, hsa-miR-548g-5p, hsa-miR-510-3p, hsa-miR-526a-5p, hsa-miR-3611, hsa-let-7b-5p, hsa-miR-4266, hsa-miR-4533, hsa-miR-524-5p, hsa-miR-15b-5p, hsa-miR-107, hsa-miR-8054, hsa-miR-1301-5p, hsa-miR-4695-5p, hsa-miR-105-5p, hsa-miR-6873-3p, hsa-miR-520c-5p, hsa-miR-3650, hsa-miR-542-3p,
hsa-miR-3918, hsa-miR-6879-5p, hsa-miR-1260a, hsa-miR-92a-3p, hsa-miR-27a-3p, hsa-miR-211-5p, hsa-miR-495-5p, hsa-miR-638, hsa-miR-6839-5p, hsa-miR-548ap-5p, hsa-let-7e-5p, hsa-miR-181d-3p, hsa-miR-409-3p, hsa-miR-6779-3p, hsa-miR-579-3p, hsa-miR-548d-5p, hsa-miR-296-3p, hsa-miR-6764-3p, hsa-miR-5699-3p, hsa-miR-4448, hsa-miR-548au-5p, hsa-miR-30c-5p, hsa-miR-7844-5p, hsa-miR-548k, hsa-miR-424-5p,
hsa-miR-3127-5p, hsa-miR-1343-5p, hsa-miR-6770-5p, hsa-miR-6502-5p, hsa-miR-378i, hsa-miR-15a-5p, hsa-miR-2115-5p, hsa-miR-22-3p, hsa-miR-6778-3p, hsa-miR-6507-5p, hsa-miR-1260b, hsa-miR-1271-3p, hsa-miR-3662, hsa-miR-215-5p, hsa-miR-3180-5p, hsa-miR-224-5p, hsa-miR-98-5p, hsa-miR-4509, hsa-miR-143-3p, hsa-miR-6512-3p, hsa-miR-4769-5p, hsa-miR-93-3p, hsa-miR-1910-5p, hsa-miR-8060, hsa-miR-6791-3p,
hsa-miR-218-5p, hsa-miR-34c-5p, hsa-miR-548ab, hsa-miR-378c, hsa-miR-3175, hsa-miR-29b-3p, hsa-miR-4756-3p, hsa-miR-6817-3p, hsa-miR-320a-3p, hsa-miR-153-5p, hsa-miR-7843-5p, hsa-miR-1206, hsa-miR-19b-3p, hsa-miR-548as-5p, hsa-miR-6832-5p, hsa-miR-4804-3p, hsa-miR-6827-5p, hsa-miR-370-3p, hsa-miR-5571-5p, hsa-miR-519a-5p, hsa-miR-4782-5p, hsa-miR-3170, hsa-miR-204-5p, hsa-miR-4729, hsa-miR-196b-5p,
hsa-miR-548f-5p, hsa-miR-6853-3p, hsa-miR-3166, hsa-miR-552-3p, hsa-miR-6734-3p, hsa-miR-193b-3p, hsa-let-7a-5p, hsa-miR-365a-3p, hsa-miR-10b-5p, hsa-miR-4635, hsa-miR-326, hsa-miR-6834-5p, hsa-miR-3202, hsa-miR-133b, hsa-miR-451b, hsa-miR-3167, hsa-miR-4284, hsa-miR-1247-3p, hsa-miR-7110-3p, hsa-miR-1914-5p, hsa-miR-3674, hsa-miR-3161, hsa-miR-6734-5p, hsa-miR-5696, hsa-miR-4721,
hsa-miR-4429, hsa-miR-376a-3p, hsa-miR-494-3p, hsa-miR-99a-5p, hsa-miR-578, hsa-miR-519c-5p, hsa-miR-526b-5p, hsa-miR-6871-3p, hsa-miR-6756-5p, hsa-miR-570-3p, hsa-miR-4639-5p, hsa-miR-4689, hsa-miR-5682, hsa-miR-378j, hsa-miR-101-3p, hsa-miR-4742-3p, hsa-miR-5692a, hsa-miR-200a-3p, hsa-miR-6866-3p, hsa-miR-6758-5p, hsa-miR-744-5p, hsa-miR-873-5p, hsa-miR-188-5p, hsa-miR-19a-3p, hsa-miR-6748-3p,
hsa-miR-576-3p, hsa-miR-100-3p, hsa-miR-4436b-3p, hsa-miR-3919, hsa-miR-580-3p, hsa-miR-331-3p, hsa-miR-876-5p, hsa-miR-378a-3p, hsa-miR-6824-3p, hsa-miR-34b-3p, hsa-miR-6836-3p, hsa-miR-6736-3p, hsa-miR-7152-5p, hsa-miR-378f, hsa-miR-378h, hsa-miR-100-5p, hsa-miR-500b-5p, hsa-miR-185-3p, hsa-miR-449a, hsa-miR-637, hsa-miR-125b-5p, hsa-miR-4755-3p, hsa-miR-21-3p, hsa-miR-455-5p, hsa-miR-6893-3p,
hsa-miR-181b-5p, hsa-miR-92b-3p, hsa-miR-6838-5p, hsa-miR-4731-5p, hsa-miR-654-3p

microRNA set: protein serine/threonine/tyrosine kinase activity (GO:0004712)
